Organism: Homo sapiens
Source: Harmonizome dataset InterPro Predicted Protein Domain Annotations
Set type: protein domain
Association: protein-protein domain associations by sequence similarity to domain signatures
Measurement: association by computational motif search

Genes (9):
- CLCN1 (chloride voltage-gated channel 1)
- CLCN2 (chloride voltage-gated channel 2)
- CLCN3 (Cl-/H+ antiporter 3)
- CLCN4 (Cl-/H+ antiporter 4)
- CLCN5 (Cl-/H+ antiporter 5)
- CLCN6 (Cl-/H+ antiporter 6)
- CLCN7 (Cl-/H+ antiporter 7)
- CLCNKA (chloride voltage-gated channel Ka)
- CLCNKB (chloride voltage-gated channel Kb)

Set: Chloride channel, voltage gated
Link: https://www.ebi.ac.uk/interpro/entry/IPR001807
